Relations of Homo sapiens DUSP11 in MSigDB transcription factor motif sets, through Pathway Commons

DUSP11 has its expression controlled by ZIC1.